Gene set: PMC9468827-Table1.XLSX-GSE26644-GSE26644-R-down
Species: Homo sapiens
Database: Enrichr library Rummagene signatures
Study: PMC9468827, GSE26644
Set type: gene sets mined from supplementary tables of open-access papers
Resource: https://rummagene.com/

Labelled down (242):
A4GALT ABCB9 ABCC5 ACAD11 AGRN ALCAM AMTN ANKRD13D ANKRD33 APLP2 ASB3 ATOSB ATP2A2 ATP2A3 ATP6V0C BOLA2 BOLA2B BRCA1 BST2 BUB1B-PAK6 CALR CCDC24 CCL5 CCS CD14
CD276 CDAN1 CDH1 CDH3 CDS1 CEMIP CEMIP2 CENPT CFH CHAF1A CHKB CHTF18 CKB CLSTN1 CNGB1 COL17A1 COL4A6 COL7A1 CPE CROT CSNK1E CST6 CTC1 CTSH CTSL
CTSV CX3CL1 CXCL10 CXCL11 CYP27B1 CYSRT1 DCAF13 DGKA DHRS1 DKK1 DNMT3B DST EIF2AK2 EPSTI1 EXOG FBXL6 FLRT2 FOXA2 G0S2 G6PD GALNT2 GALNT6 GBP1 GBP2 GBP3
GPR68 GPR75-ASB3 GPX2 GRB7 GSDMD GSDME GSTM1 GSTM2 GSTM5 HAS3 HCAR1 HDAC1 HELZ2 HFE HMGN3 HPCAL4 HTR3A IFI35 IFI44 IFI44L IL4R INA INAVA IRF9 ISG15
ITGA3 ITGA6 ITGB4 JAG2 KAT2A KLK6 KRT7 LAMA3 LAMA5 LAMB1 LAMP1 LAMP2 LCP1 LENG8 LFNG LIME1 LPAR1 LRG1 LTB LTB4R MACROH2A1 MAPK13 MED15 MICALL2 MIER2
MMP1 MMP10 MMP13 MMP28 MPRIP MPZL2 MSH3 MST1R MT1X MT2A MUC1 MX1 MX2 MYO1B MZF1 N4BP2L2 NEK6 NRDE2 NUAK2 NXN OAS2 OASL P2RY6 PAK6 PARP12
PARP9 PC PCED1B PGGHG PGLYRP4 PHLDB1 PIF1 PIK3IP1 PLA2G4C PLAU PLLP PLS3 PLXNA1 PLXNA3 PLXNB1 PLXNB3 POP1 PROM2 PRSS22 PSRC1 PSTPIP2 PTGFRN PXN QTRT1 RAD9A
RASD1 RBM14 RBM14-RBM4 RBM47 REC8 RHBDD1 RHOB ROCK2 RPS6KB2 RSRP1 S100A13 SACK1H SAP30L SAT1 SDAD1 SEMA3C SERINC2 SFN SGSH SH3TC1 SHFL SIRPA SLC20A1 SLC20A2 SLC25A28
SLC2A8 SLC35F3 SLC36A1 SLC43A2 SLC47A1 SLC47A2 SLC4A11 SLITRK6 SMPX SNRPN SNURF SP110 SPDEF SRC SSH3 ST14 STAT1 STAT2 STOM SUSD6 SYNJ2BP TACSTD2 TENT5C TFAP2A TMC4
TMEM138 TMEM154 TMPRSS6 TNC TNFRSF21 TPTEP2-CSNK1E TRAPPC14 TRIM8 TUBGCP6 UNC13D VANGL2 XAF1 ZC3H12A ZDHHC11 ZDHHC11B ZNF880 ZSCAN4
